Organism: Mus musculus (genes given as human orthologs)
Source: Harmonizome dataset Allen Brain Atlas Adult Mouse Brain Tissue Gene Expression Profiles
Set type: tissue
Association: gene-tissue associations by differential expression of gene across tissues
Measurement: gene expression by in situ hybridization

High expression (449):
RRAD NR0B1 FBXO34 PCSK9 ACTL6B PID1 TAFA2 HS3ST1 SMC1B AP2M1 ZNF366 INTS6L FBF1 OXCT1 FUT2 PTN NAB1 GPATCH1 FAM163B FYB2 FIS1 NMT2 SERPINI1 FRAS1 DOCK3
DYRK1A UBE2C IGFN1 PHF21B SLC35A4 BCL7C TSPAN7 PLXND1 RSRC1 RAB1A GPR152 INS GTPBP2 EPHA10 CNTN5 ROBO2 ANAPC13 OTUD6A SCUBE1 SEPTIN5 MRTO4 ERC2 SLC22A1 DKK2 MCEE
SORCS3 IRAG2 MGST3 GPR162 NRTN QTRT1 RAB3B PTPN6 MICAL1 PPP1R3C TMEM35A NAV1 TXNDC15 SRPK1 KLC1 DAB2IP NPBWR1 NDRG3 ARID1B CIMAP1D NRN1 RSPH4A GRAMD1B CCNE1 PGBD1
SELE KCNIP3 PPFIBP1 GNB5 DAB1 PHYHIPL DUSP4 GPR158 C5orf52 PDE6B PDCD4 YPEL5 TTPAL DDA1 FAM131B TMEM120B CFAP206 MEP1A DTX3 NQO1 GUCY1A2 RHOBTB2 SCGB3A2 DPF1 TENM4
KCNK2 FCHO1 DOLPP1 MTCL3 TIAM1 FGD2 SPACA1 CHN1 SPEG FJX1 DHRS3 PRKAR2B PDE4B GMEB1 RPRM PDZRN3 HMGCR CAMK2B UGT2B10 KICS2 PICK1 GADD45G CDHR1 MEF2D GNB1
APBA2 CDC42SE2 LMO7 AMMECR1L KRI1 RAB3GAP2 FBXO6 FBXO45 PCIF1 CWC27 RIMS1 NUP43 PAK1 PLK5 UNC13B STMN2 SPPL3 KLF12 TTLL1 TARDBP CRY2 MND1 PAK6 FILIP1 ZC3H18
C11orf97 ERN2 KLK5 PPP4R1 ADGRB1 DISC1 PDGFA NEU2 IMP3 TMTC1 NSUN5 UQCRC2 ZBTB22 PRX ADAMTS8 FBXO22 ASIC4 SLC25A23 RNF25 KCNH5 DYNC1H1 CORO1A MORC2 MACC1 MRPS17
PIK3R2 MAN1A2 EIF3C CYP3A7 BRWD3 COMMD10 SAA1 CNOT7 AP4S1 ZNF613 MRPL27 NECAB3 PPM1L DDX27 ALKBH8 MCM2 KYNU POLR2E NDST4 GRIK5 NPEPL1 TAX1BP1 B4GALT6 KCNMA1 IRGM
NANOS2 HACE1 TRERF1 TSPEAR DCAF12L2 ALKBH2 ZFAND5 GLOD5 RNPEPL1 LIME1 PEX11G CRTAC1 GPR26 ACKR1 SMPDL3B CRTC2 NCDN FRZB ASXL3 HABP4 PRR14 LIPG INSYN1 CEND1 OXSM
COL6A6 LRRC57 ULK4 NME8 PLEKHA5 TYROBP RAB12 FFAR2 CMPK1 NABP2 SLC35G6 COMMD3 FAM227B COMMD1 AQR ACTR2 AK8 PTBP3 ZKSCAN8 PRKCB FKBP15 DKKL1 IL1RAPL1 TOX3 CHD4
TAB2 TOMM6 PDE8B PCGF5 ZNRF1 MAS1 IFT52 RMND1 HACD2 UBR3 MBLAC2 GDF1 SHCBP1L LOC100130301 CLIP4 CAP1 SORCS2 TFEC FLRT3 FAHD1 PPM1K CEP295 UNC13A DISP3 RSBN1
SNX18 CARM1 ADORA2B DLX3 SMCR8 PKNOX2 GK5 CCDC57 BRINP1 DNAJB11 IRF2BPL MRPS21 POC1A GBP7 POLR3D AMBRA1 SMAGP IL5RA SSX2IP EEPD1 ZNF697 SBSN SAMD4B IGF2BP2 KCNQ3
HSD17B14 SLC60A1 BOP1 PLBD1 SLC25A22 GSG1L TTC9B KCNS2 EPHA5 DLGAP4 USP16 AURKB HMX3 TRIM9 JPT1 PPIB ARHGAP32 PPP1R2 ELK3 RPS6KB1 EGLN2 SLC17A4 VPS16 INSM1 EGR4
MAP3K10 TPR LYPD4 GPRIN3 IL34 SLC68A1 GLB1L2 MYH4 LRRK2 MAPK8 IVNS1ABP GTF2H1 ENDOU UQCRC1 FNTB TWIST1 ZHX1 BMP1 FEM1A IFNAR1 EXTL3 HIP1 ABHD16A CFAP36 SMG5
NOCT PRM3 EIF6 ITGAV PRKAR1B PSMD10 SBNO1 WNT8A TFPT C1QTNF4 COX7A2 LUC7L2 NME4 CXCL16 LOC102723545 TRPS1 CHRND TOP1 CDK11A EMC4 POLB HAS2 SYNE4 NAV2 CAMK2D
LHFPL1 TNS4 SSR2 MAT2B MTERF4 LINGO2 ADAP1 CDC20 NAPB ADAD1 FSTL4 LPAR2 WSCD2 FBXO48 YPEL2 MED29 USP46 ANXA6 RBM26 DLGAP3 MADD PDE4A RNF214 ZBTB2 PODNL1
ZBTB34 LSM14B ESM1 NOTCH1 CCDC148 PNRC1 PRSS46P LRRC41 IL12A ERF GALR3 LRFN4 NANP SYT1 MTHFD1L UBP1 GUCA1B BKGD MRPL58 DHRS11 FCGR1A CBFA2T2 FSD2 ITM2B ZBTB48
RNF130 SLC39A10 ZNF446 OTOF NUDT9 LKAAEAR1 NGEF RAC1 BRAP NUDT1 CLIC1 SOST NVL CLPS TAS2R39 PGM2 COPS7A CELF3 SETD3 TRANK1 RAB19 DMRT1 PITPNM2 BCAS2

Low expression (623):
CYP4F2, GNGT1, ADGRV1, CRYGS, TMEM41A, PLA2G12A, SLC25A34, MTHFD1, IFNK, C2CD4A, P4HB, EMB, AK4, SUN3, CAPNS1, GP2, ENDOG, OAZ1, SFXN5, ERMARD, ZNF496, IK, RBL2, LMO4, B3GNT1,
PRRG4, GULP1, FAM161A, ZPBP, PRSS41, KNTC1, TAFAZZIN, GJB6, CASP9, SEMA4G, SLC1A7, DNAH12, GIP, KHDRBS2, TSC22D3, PKN3, PNKD, ZNF778, AGBL1, SCG3, PRIMPOL, TBC1D25, PSMB7, IQSEC1, IFNB1,
SCNM1, C1QB, TMEM234, GNRHR, UBFD1, RALGDS, PLCB4, CCDC42, CTRC, RHOF, SPAG8, PTPRM, NFATC2IP, VAMP5, KCTD8, CXCL6, ATP7B, THEM4, PALS2, CLDND1, MAEL, RWDD2A, CCDC61, DTX1, CAT,
SPZ1, TMOD2, RNF6, KRTDAP, HDLBP, ATE1, CXXC4, ITIH3, KLF7, TPH2, FCHSD2, ATP7A, AICDA, PAX7, ACADL, ITGA8, PREP, SMC6, TCF12, ATP2A2, PHLDB2, UBE2J1, BACH2, PREPL, COL4A6,
BTF3L4, RHOA, INSIG2, GUCY2C, ITPR3, DNAJC12, MXRA8, TTC1, NFIX, RIMKLB, IER3, NPDC1, EPCIP, TAS2R13, PIERCE2, PMCH, TXNRD1, C17orf75, RPS17, LSAMP, HTT, IRAK1, SHBG, ID3, TRIM72,
MB21D2, SLC7A5, SYT8, OR51E1, ADGB, NEDD9, NPRL3, UBE2L6, MED21, OR13J1, ANKRD55, ARHGAP12, ACLY, GPLD1, CRYGN, CCDC120, SAMSN1, EIF3E, RSBN1L, AMBN, MPI, HSPD1, RAB4B, IFT70B, MANBA,
AP5B1, EDIL3, ZNF398, SLC15A4, PKP3, SCARB2, GPR156, LRRC34, GGACT, TBX22, PLXNA1, EEF1A1, RNASE2, PUS7L, EPHB3, MTM1, EPHB6, CCL17, CRYGD, C1orf210, CLDN17, ZNF566, NLRC5, PREX2, HYCC2,
DENND2B, BCAP31, SSBP1, SURF1, TSPAN3, PLG, SLC16A1, NID1, SVOPL, ZKSCAN1, MTRFR, FEM1B, IL15RA, GLRA2, HSF4, SDK2, SOX17, STK36, ARMH1, ANKRD29, TBKBP1, ZNF726, DNAJC3, HJURP, RAC3,
UBE2L3, MYCBP, CSDE1, ME1, SLC25A41, PEX16, ANXA4, NKAIN3, TPT1, LOC101928991, OR5A1, BIRC2, DIO1, B3GNT4, FAM163A, HES7, LMTK1, SIN3B, AIFM3, OR6F1, MIPOL1, RPS8, CETN1, GTPBP8, LRRC3C,
SAMD10, BCL2A1, OCLN, FEZ1, NRBP1, USP53, BBX, HSP90B1, AHNAK, HYAL4, CXorf65, TMEM190, PLEKHG2, EEF2, CIB3, GALM, OR52B2, CD63, MTUS2, TCAF1, ELP1, NRSN1, GPR161, TTC38, ANXA9,
NME2, OPRD1, TEAD1, KCNJ8, RTKN2, ARHGAP27, TBC1D9B, GPC4, LPAR6, RPS15A, CPXM1, DBNDD2, PARP4, TNS1, FAM174A, KANSL3, TNC, KRT26, SNX14, SYTL3, SMARCA5, SGO2, RASSF8, CNIH3, VAT1L,
CD207, SLC25A10, DNM1L, GFRAL, ATP6V1C1, CREBL2, SYMPK, UQCRFS1, SEPTIN9, TAF15, NDUFA1, FBXL13, SELENBP1, DDX55, SLCO3A1, SLC6A16, SNRPN, PRODH2, H3C8, TMEM87B, LDB1, TPCN2, CCDC18, TIPARP, ZMIZ1,
C9orf72, N4BP3, BLOC1S5, TRIOBP, OR52L1, DENND6A, NXT2, AKAP12, PCDHB2, ODAD2, CLEC14A, TMED9, FAM149A, LCAT, LCA5, DLEC1, NKAIN4, KIF13A, PAIP2, TEX36, TADA3, ATP6V1E1, CEP15, IGDCC4, SRCAP,
FANCC, ATP8B1, ARHGEF10L, SLC25A39, EPB41L1, DSG3, LAPTM4A, NPHP3, GUK1, SMARCAL1, MYL2, CAPN2, PLEKHM1, POPDC1, OR56A3, SEM1, USP40, PKD2L1, CACNA1G, SLC35B1, WDR77, CSF1, CTIF, OR6A2, GHR,
CACNB2, TAF9B, USF2, TMT1A, KREMEN1, ODF4, CLASP1, ABCD3, ITGB3BP, ZNF384, FGF16, TIE1, CECR2, PROM2, METTL15, SLC15A5, CDKN1B, PRDX1, TAB1, CDHR4, STARD4, RPS11, SLIRP, GRM3, WSB1,
DBR1, PRKRA, AGRP, CAVIN1, PARP10, ADAM30, PAX3, RIMOC1, SLC18A2, NFATC3, ZNF689, NPFF, SACM1L, EZR, HDAC11, EBF2, SNAPIN, JAM3, NOVA1, AZIN2, OAT, HYKK, ECI1, MARCHF7, TMBIM1,
CDADC1, TBC1D15, NCAM2, GNG3, PSME2, RRAS, JAM2, TATDN2, PHAX, CNKSR3, LATS2, SERPINH1, MC3R, ANO10, SOSTDC1, RYR3, DOCK6, CDH15, SNTB1, TRMU, SAMD11, GXYLT1, UBE2U, COL13A1, USP37,
TNFSF13B, ABCC4, LRRC8C, PAQR8, GTPBP4, DKK4, VGLL1, KNL1, RUSF1, SLC2A4, DDX31, FXR2, GPR22, MMP20, IL10RA, TEKT5, UBXN7, ANKRD22, NEK4, CD14, ALG2, TTC4, SERPINB7, LGI4, FRAT1,
TRPV1, RAB21, TMPRSS12, WWC2, RLIM, KISS1R, ANKRD24, TTLL10, SPAST, CTRL, SCAF11, TTLL5, GLTPD2, PCM1, FABP12, MTA3, FABP1, CHRNB1, PEX7, CD46, PFDN2, FPR2, LTAP1, CCT8, SLC16A3,
SLC4A9, ABCA9, ADPRM, RABAC1, PTER, PYGL, ACHE, NCKIPSD, RPL19, LGALS1, FOXRED2, NBEAL2, PLCD1, POLA1, TSPAN6, AIG1, RPL13, STEAP2, ATG2B, NOD1, AK7, SNX32, TPD52L2, ARHGEF26, OXA1L,
RPGR, CLDN4, CFAP107, MARVELD2, RPL12, NTN4, HP1BP3, NXPE2, SAXO6, ETNPPL, EFCC1, GNAI2, NMRAL1, LIPH, RMDN2, OR51S1, UBA2, ABHD10, SLC35B4, CBY1, ANLN, RRP15, JAG2, ZEB1, HBEGF,
ALDH7A1, OR3A3, FGFR1, RGS5, KLHDC10, CCDC6, NOTCH2, ZAN, LXN, NBAS, ADH5, KIF27, AP1S2, SORD, ABTB1, DDIAS, FOXA2, SCRIB, TAOK2, SMIM14, CDH22, EVA1C, RTTN, HGH1, FEZ2,
SLC4A8, PCDHGC4, PLD5, TULP3, MYO1A, RET, SHE, HPX, ARMC2, NINL, CASKIN1, MRPL43, CYP2J2, SMARCD2, NFKBID, SUPT16H, PLEKHB2, ITLN1, NSMAF, FNDC8, CNTRL, MTHFS, MAP2K7, GLI2, SPO11,
CHCHD4, NUDCD1, CLPTM1L, ZFYVE16, SLC13A2, LY6G5B, METTL26, EPHB2, COL4A5, HTRA2, CEP128, ZDHHC19, DOP1A, EFS, FABP2, FOXJ1, CLCN7, HPGD, ACSL5, PSMG1, SLC26A5, WNT2B, CD55, LRP2, TRA2B,
KNDC1, BIRC6, DYNLT1, DMAC2L, CLCN2, ACOT13, PYROXD2, COL12A1, CFH, ARRB2, CD151, APAF1, TBCE, UHMK1, RRAGB, VWF, UGDH, CIB2, ALDH2, TBC1D8B, GLRA4, NIPSNAP2, CRAMP1

Set: layer 1 of VPrP cortex
